L-ornithine transaminase activity
Aspergillus nidulans FGSC A4, Gene Ontology annotations

Catalysis of the reaction: a 2-oxocarboxylate + L-ornithine = L-glutamate 5-semialdehyde + an L-alpha-amino acid.

Identifier: GO:0004587
Synonyms: ornithine aminotransferase activity; ornithine-oxo-acid aminotransferase activity
Parent terms: is a transaminase activity
Aspect: molecular function
Evidence codes: IBA biological aspect of ancestor; IDA direct assay; IEA electronic annotation

Genes annotated directly (1):
- otaA: enables, IDA PMID:10079330; IBA; IEA
